Disease: arthrogryposis multiplex congenita-1
Species: Xenopus tropicalis
Database: Alliance of Genome Resources disease annotations
Description: An arthrogryposis multiplex congenita that has material basis in homozygous or compound heterozygous mutation in the LGI4 gene on chromosome 19q13.
Identifier: DOID:0080978
Synonyms: AMC1; AMCNMY; LGI4-RELATED CONDITION; neurogenic arthrogryposis multiplex congenita 1, with myelin defect; neurogenic arthrogryposis multiplex congenita, with myelin defect
Parent terms: is a arthrogryposis multiplex congenita
Evidence codes: IEA electronic annotation

Associated genes (1):
- lgi4 (leucine-rich repeat LGI family member 4): implicated via orthology, IEA based on LGI4 (Hsa)
